Gene set: membrane-bounded organelle (part 3 of 4)
Species: Homo sapiens
Database: Harmonizome dataset LOCATE Predicted Protein Localization Annotations
Description: Organized structure of distinctive morphology and function, bounded by a single or double lipid bilayer membrane. Includes the nucleus, mitochondria, plastids, vacuoles, and vesicles. Excludes the plasma membrane. (Gene Ontology, GO_0043227)
Link: http://locate.imb.uq.edu.au/searchpages/HumanGO:0043227.shtml
Set type: cellular component
Association: protein-cellular component associations by sequence similarity to localization sequences
Measurement: association by computational motif search

Genes, continued:
EPB41L5, COL15A1, MARCHF9, LSM6, KDM1A, LRIG1, LRCH2, GSTZ1, ETS2, AGFG1, ELF1, GATAD2A, KCNAB2, ODAPH, NFYC, SASH1, SETMAR, GID4, CITED1, MAGEA12, ASB4, ATR, DDOST, MARS1, RPL9,
ASTN1, CTTNBP2, AARS2, PDK2, PRTN3, MVD, LINC00328, CT45A5, SATB2, LOC286094, RPS26P15, CFAP97, FOLR2, PILRA, ABCA2, RBFA, RAD51B, C6orf132, GET4, KIF18B, RPS15AP11, SPMIP11, HSD17B13, SKA3, NTM-AS1,
PMS2P1, COMMD10, PLEKHG5, EPHX1, BRD2, LRRC8B, FOXG1, PIK3AP1, ACP6, SOX9, PPME1, PSAT1, NFRKB, CMPK2, PRR4, COXFA4L3, OTX2, CTSZ, GNG4, PRICKLE4, FCRL2, A1CF, APCDD1L, NSRP1, LOC441601,
LINC00693, NUMBL, IFI30, PTPRB, SGK2, CAMK2B, NDUFA7, GARIN5A, SNTG2, CCDC127, NCAPH, MRPS23, LOC645485, SNTN, CRYAA, RALBP1, NICN1, ACAD8, PTK7, PLEKHG2, HELLS, PISD, AFDN-DT, ENPP7, SERPINA7,
CCDC93, C19orf67, IARS1, MSX2, AKAP8L, HSP90B3P, MPP3, ANKRD36C, ACYP1, HLA-DMB, FAM110B, LDB2, ATP2B4, PGAM1, ENOPH1, BEGAIN, RPS28P3, CD200R1, HRES1, FUT6, EPS8L2, BAAT, NDC1, ANKH, NKX2-1,
CCNQP1, SP3, CLIP4, GPX3, ANKRD26P1, MYO19, ESS2, MYO6, ERLEC1, HDDC3, PCED1CP, SLC25A1, PRRC2C, LCN1P2, CNTRL, HOXD1, LOC285442, PLEKHO1, ASXL1, FOXP3, R3HCC1, MRPL35, PPP2R3B, FAM171B, DUX1,
ESPNP, AP2M1, CSRP1, PPDPF, LPGAT1, KIR2DL3, NBPF10, RPL14, HIKESHI, ARL4C, CD74, DDX51, GBX2, SPIN2A, SERPINA11, CERS1, PLPP1, GOLGA5, SON, SLC25A31, FLT1, JPT1, HEATR5A, DSG3, DPY19L2P1,
LAGE3, RAPGEF5, TLNRD1, RAD54B, RPL3L, LOC388282, ECRG4, FRMD8, SLC25A33, DNAJC19, GNRH1, HSD17B11, PMS2, EP400, PABPC1L2A, FAM3C, MRPS5, FMO4, CFAP99, NKIRAS1, RAB29, DOCK9, SH2D4A, NAP1L6P, SCN4B,
PNMA3, DACT1, DPY19L1, LDHAL6B, LOC440864, EPB41L4A-AS1, SMC3, RPS27L, NGDN, PSME4, GSAP, DYRK3, SLC35B4, KLF2, PEX1, FOXP4, PHLPP2, RCOR1, PLEKHA6, PAG1, GPATCH3, MANBA, ERI3, SLC9A8, SLC30A3,
EHMT2, FGFR3, PRPS2, CES4A, ACSM3, DFFB, PEX7, ETV4, RTN4RL2, RABL3, MIPEPP3, SMYD1, AP2S1, ORMDL3, DACH1, DHRS7, ABTB2, ANO3, NR2E3, PPP1R13B, CDC14C, ME3, RPL27, REPIN1, KLF5,
PUM1, MPIG6B, GORASP1, PRR13P1, DDX47, ACTR3BP5, PRELID1, NF2, PARM1, GREB1L, EID1, LOC648570, DMRTC2, B3GNT8, MBD3, C6orf89, FOXK2, MYH3, CCDC69, NUP107, CEP78, RNASEH2A, BBS7, EXT2, RDH16,
MYEF2, CCAR2, MLF2, ARHGAP30, FZR1, DNAJB1, SLC35A3, SAMD10, SNRPA, AFMID, LINC01521, RIMS3, ARHGAP24, MTTP, FAM169A, ANTXR1, KLHDC4, ABCA4, FIBCD1, CLUH, SNAPC2, SLC35A2, TCIM, SLC30A8, SAFB2,
CYP20A1, CCDC149, CITED2, ELK3, PDP1, ABI2, BMF, HMBS, PRPF40B, MIMS2, HTATSF1, ABHD4, POLD4, DNA2, KIF5C, SPATA24, CYP2A7, LSM1, CDIP1, SCPEP1, DBI, RTBDN, RUMY2, GAREM2, IQCJ-SCHIP1,
CEACAM5, AP4E1, NHLRC3, GPHRA, NES, DUX4L17, PAWR, SLC12A1, CD207, SKP1, CHORDC1, ATXN7L3, CYP26B1, BPIFB1, GAMT, HIPK3, PRSS27, ILRUN, EIF4EBP3, RUSC1-AS1, LINC03041, LNX1, LRTM1, DOK1, SLC35B2,
IFFO1, FAXDC2, RORC, NUDT2, ADHFE1, LSM12, POLR1A, GRAP2, SPATA31J1, OVCH2, RNF151, POLE2, DHODH, OTUD5, SLC22A5, RPP40, LOC642366, C1orf174, LRIT3, DCAF12, PHAF1, MYH13, MPDZ, LINC02860, ARAF,
SAMD13, MPC1L, SLC9A1, NPEPL1, ARHGEF34P, ANXA9, NKAPD1, SCNM1, CILK1, COXFA4L2, PUM2, SLC28A1, SLC35E3, PIK3CA, PHF23, ENTREP3, SDF4, DUX4L6, PPM1A, MED13, MED17, PKHD1L1, BTN2A3P, BFSP2, IKZF1,
LCN9, C11orf87, C2orf42, ANXA5, H2AC6, RASSF9, TMEM94, DAPP1, NPM1, PAXIP1, ABCB10, SLC2A4RG, LKAAEAR1, RNF220, PHETA2, DNAJC10, SLC4A11, C8orf82, DENND4A, NLGN3, PPP2R3C, ANKRD36BP2, B3GNT3, PGS1, MAGEF1,
ONECUT2, ANP32E, IKZF2, LCN1, DDN, SLC27A3, CCDC92, MGC39545, MAD2L1BP, BAHCC1, C6orf62, MSL3B, ISG20, CIMIP7, CLCA2, ALPI, CEBPB, C16orf86, DCP1B, CLVS1, KRT26, C8orf44, ACSF3, MYH10, ITGA6,
MRPS30, GMIP, FBXL9P, SETD3, RALY, DUSP26, NTMT2, PTPRH, SERPINA1, CDC16, LOC392364, CES1, MICU2, GLIS2, RBM22, MEPCE, SFN, NR2F1, IRF2BP2, SLC25A6, POTEJ, LOC389895, CD19, POU4F2, LDLRAD1,
DCLK1, MAP3K14, CDS1, PAK6-AS1, ISL1, CIAO2A, CCDC169, ABHD17AP1, GSTM5, PIN1, BCAP31, CCDC174, AGO3, LOC101929876, GOLM2, FLI1, EPHX2, DEFB104A, MREG, C1orf35, PUS3, PLEKHG1, CAPZA1, INSM2, EIF4ENIF1,
RPL26, HDDC2, C1QBP, CABLES1, LOC400682, CAMKK2, ANKRD18B, MARK1, POU2AF2, SMARCA2, CREBZF, PLD6, MYCN, CPM, EBF1, CPEB2-DT, MGAT4D, KCNAB3, CD2BP2, CCHCR1, HGF, ANGPTL8, HUNK, BCAP29, NUP93,
BARX1, SPEM2, ELMO3, PVT1, ERCC6, FAM86C1P, KRT16, MBOAT2, FLCN, SENP7, GARNL3, RBM14, KIAA1217, RAP1BL, HMGN1, GPR158, NUMA1, IKBIP, MS4A14, PNMA8A, MAN1B1, FKBP1A, LOC401052, SHOC2, MTRES1,
HS3ST6, OGDHL, LASP1, LINC01588, NSMCE4A, PPP1R36, PEAK3, DLX3, EPS15L1, CASTOR3P, SMAGP, LLGL1, PLEKHG4, CYTOR, LAPTM4A, GHR, NPTX2, PKN1, CAP1, KLF16, FANCF, RPS19, ALK, SPCS2, ATP2C2,
SMG7, NME5, C14orf39, CIDEC, DPP9, DEPDC1B, ADPRH, RGL4, MED22, RNPEPL1, IMMP2L, MGAT4B, DEUP1, SMS, HOXA9, LOC126860, MIB2, SMC1A, ASCL3, PPP4R2, HLA-DQA1, JMJD1C-AS1, ANKRD60, PLA2G15, PCED1A,
IL2RG, AQP6, CMA1, SNED1, HAUS5, SMCO4P1, SAMD7, COX7A2P2, ABCD4, GMNC, RCL1, EXTL2, DNASE1L2, BCL7A, LRRC8A, LILRB1, LINC00305, GUSB, CAP2, ARSF, KCNAB1, PRM1, GTF2IRD2B, RBM34, PTGES2,
HMGN2P25, PHF14, BPTF, LACTB, C1RL-AS1, LCN12, LCMT2, CYP3A43, DERA, SACK1B, NCKIPSD, PPM1B, CA4, CYP7A1, E2F7, CYP2C9, COA4, MICU3, C16orf90, SHE, ARHGEF11, MICAL2, SLC25A28, RNF17, GUSBP4,
ELL3, DTX4, SLC35B3, TEX47, ALOX5, IPO9, MYOD1, REST, RRP15, HS6ST1, SGPP2, PRDX6, SLC25A26, ARF4, LOC644265, NBPF22P, BICDL2, GIMAP4, MRPL10, SPEF1, ATP6V1B1, LOC400768, HAO1, NDNF, MRRF,
SPATA16, RPSAP47, AHI1, GADL1, RBL2, SGCA, RECQL4, PRDM10-DT, DBR1, DDX31, PHF21B, FAM234B, GP6, ATF7IP, EFCAB5, CARD8, RPP38-DT, DMTN, KLHL21, C9orf43, HECW2, PBDC1, FUCA1, ABCB6, LMAN1,
RPL29, GPR137B, SPATA21, BCL11A, BHLHE23, DAAM1, PSG5, DPM2, PITRM1, PEX10, ETNK1, FBLIM1, KIR2DL2, IST1, ELK1P1, MRPS27, MAP1S, FIGNL1, P2RY11, DYNC2LI1, PHF24, INO80C, DCBLD1, RNF10, ABCC9,
ARSI, LRRC28, IRS3P, IQCF3, FOXR2, NEUROD2, NUP160, KLK9, GSK3A, FAM90A10, SOX11, GTF2H2, SH3RF2, TMEM266, CEP164, CTSB, LONP1, NQO2, COMMD3-BMI1, FGFR4, FOXN1, PPP1R12B, TMEM250, FAM74A1, LRG1,
FOXN2, MGST3, SAXO6, LINC01545, CCDC51, NFXL1, FLYWCH2, CCL21, HJURP, AMMECR1, CNBP, SPRING1, PAGE1, MAPK8IP1, BICRA, PHKA1P1, CCDC9, P2RX1, CASD1, CRYBA1, AKAP1, PDCD4, KLHL5, FOXO1, POT1,
H2AJ, KDM7A, FOXD4, DOP1A, MFSD6L, ETNK2, C14orf180, RGL3, RPL36, DSC1, CACUL1, ASPM, CWF19L1, MYOM3, HACL1, MRPS9, SOX1, CPS1, MEST, MBOAT4, C11orf96, SCAF1, HAND1, NUCB1, PALS1,
ALDH1A2, CCNT2, ACBD4, HIF1AN, RNF2, PTPRD, RNF20, ABCB9, DPEP1, FAM90A23, DAB1, SLC30A7, NSMF, ERCC8, DTX3, SERTAD4-AS1, DHX29, ADAM32, CEBPD, DEXI, CD47, NBPF3, FBXW5, CICP17, PARPBP,
PRKAB1, C1orf115, PTPN20, PAQR7, EXOG, FBXW7, SPATA22, RILPL2, MCFD2, SELENOI, CIB4, ADRM1, C2CD4C, ROBO1, ADCK5, SF1, NUDCD2, NUFIP1, ATP6AP1L, GCNA, C19orf12, CEP19, FTSJ1, DCLRE1B, POLDIP2,
MAIP1, ATXN10, RGS4, CDH24, ENKD1, RETREG3, SAMD15, CCDC183, GRK1, OS9, MAPK1IP1L, RPL10P12, SP6, PRELID3A, ZNG1B, HOMEZ, NAALAD2, CDKN2B, PGPEP1L, CCDC13, GRB7, DUSP28, BRAF, SEC11C, MIR646HG,
ATAD3B, NCKAP5L, DHX16, EIF4G3, ALPK1, GALNT11, RPL17, LOC644717, CAVIN2, MAP9, NAV2, SPMIP3, INPP4A, CASQ1, FXN, SNRNP27, SIX3, SLC17A9, MBNL3, RTEL1, JPH1, NCKAP1, COPG2, GPS2, MPO,
RPL34P34, FOSL1, SERHL, DDAH1, FAM161A, NKTR, ASCL1, ANKRD12, HNRNPA1P35, PRM3, NRGN, SMA4, FNDC4, FAM162B, DLX6, ITGA3, RAD21L1, GNGT1, HMX3, CEACAM20, FCRL4, CCSAP, H2BC9, FAM124A, PTGS2,
PDK1, ITGB1BP2, JOSD2, MTM1, CDADC1, ANKRD36, PLAGL1, DNASE2B, DDX20, LRRC1, CTDSPL, NUS1, FLJ36848, HGH1, BCAR1, PURG, SLC15A3, OTC, POGLUT3, SPACA3, NR2C2AP, ERCC6L, PABPN1, NCF1C, LMAN2,
ABRAXAS2, FBL, ERCC1, OGFR, LONP2, RFX3, ANAPC10, PRX, DDX56, MESP1, CDKN3, ELF3, KRT19, CHIA, ERLIN1, ROPN1L, DMAC2, MRPL16, RAB3IP, ACTR6, TSLIG3A, SH3RF3, MAST4, SF3A1, ACCS,
RP1L1, GNRH2, RAD54L, PSG7, NDN, C2orf81, GLA, RPL10A, SIX4, CCDC77, ADCK1, DYRK2, DHH, LOC643373, FLAD1, SMCO4, CPEB2, LINC00313, KCNIP4, NUCB2, CEBPA, PTX4, ANXA1, RPL7AP62, NFIL3,
CDV3, AXIN2, FOXD2, IDNK, BRF1, CATSPER2, SLC25A4, MROH2B, SLC25A22, FATE1, BPHL, OR52B6, NXPH3, SACK1E, HMGCL, MOP-1, HNRNPA1P52, FOXJ2, CUX1, CCDC25, MAN1A2, LOC131055, PXYLP1, SPATA31D3, H1-5,
MAGED2, GTPBP10, PP2D1, CHEK2, CENPU, MDGA1, H2AX, DUSP11, HCG4B, DMRTA1, GAL3ST1, SLC25A52, ATP1A3, CROT, RNF34, RPL35, ADAR, AUH, EDF1, KCNK2, PRKD2, CSTF1, ADGRA1, AGL, SLAMF1,
GON4L, SH2B1, CLNS1A, NKAPL, LIMK1, PKIG, SPANXN3, EYA1, CLPTM1L, PFN2, C11orf65, HCG18, PRKAB2, EHBP1, CCDC125, HMX1, PPP1R2P1, MICALL2, FOLH1, DCDC2B, LOC653653, CDKL1, C1orf159, LSAMP, SIRPB1,
ABCB8, RAMAC, NUDT19, SOHLH1, ISM2, AP5B1, DHX33, RIC8A, RPL37, ANXA2R, PRRC1, ASAP1, PHF11, PRR34, FBXO41, DEDD2, RIMS1, CDR1, RPS2P31, RCHY1, SPACA9, BEND3, AFG2A, REREP3, ANKRD61,
RABGGTA, CDYL, MPND, MMP13, MSGN1, NOTCH2NLA, PUS10, EHBP1L1, LIAT1, CDK5R1, PITX2, NPW, ACOX2, INPP5A, ATP5MC3, RAB26, KIR3DX1, MVB12B, RAB19, IL23A, ANKRD29, LOC113230, ARHGAP36, CEACAM7, PDS5B,
EXTL1, GMDS, PRR13, CEP41, MED7, FNBP4, RPL21P131, NDEL1, FBXO36, LOC93432, LINC00869, GMPR2, CHI3L2, GPAT3, CILP2, PIK3CD, MPHOSPH8, IL10RB, MORF4L2, MTMR1, LARP6, NEURL3, PBX3, KRT13, MOCS1,
BAIAP2, ARHGEF4, DLGAP3, MAML2, ACTN4, GADD45G, LINC00452, NXNL2, CLCA3P, PITX1, C1orf116, CYP2B7P, PPP6R2, PDP2, PARP11, RELCH, BCOR, DHRS7C, CTSF, NHSL1-AS1, EMC9, MROH2A, CLK2, MED16, CYP17A1,
GEMIN8, ITGB7, DCAF11, BTK, SLC25A14, LYPD5, GLYATL1, SDHAP1, RUNX1, GATA1, NBAS, FAXC, LRRTM4, CECR2, MBOAT7, DDHD1, DHX35, PANK2, CORO6, POLL, FOXI1, AHSP, SAMSN1, OLAH, PDGFA,
RSBN1, LIPN, OXLD1, SNRPD3, NOTCH2, GTF2H2B, ZNG1E, SKOR2, HS1BP3, SLC5A9, COX7A2, MRPL23, LOC645263, LRP1, SF3B1, SDCBP, GTF2H1, KIDINS220, KIF7, HSP90AA5P, RPL32P36, SPATA31A7, SERPINH1, MCC, KRTCAP3,
RPL10P16, AGAP11, FMNL1, PPP1R16A, FAM47A, RPL3, PLA2G4D, ARMCX4, CDC20B, GPSM2, CNN2, GBGT1, SCGB3A2, GRID2, IQCK, PLAC9, ARHGAP40, POLR2J3, CETN2, LENG1, MRPS24, HNRNPH1, CFTR, PTRH1, NRBF2,
TESMIN, ANO6, PLEKHB2, SMYD4, RILP, KCNC4, MLH1, C16orf46, ARRDC1-AS1, AMOT, INTS9, GGCX, NAALADL1, RUBCN, AADAT, NUDC, BSCL2, RNF113A, LOC150051, ADAMTS6, FAM50B, CAMKMT, CBFA2T3, PPFIA3, IGF2-AS,
C5orf24, GTPBP1, LY6S-AS1, ABHD11, ARHGAP35, ERAP1, LGALS3, SLC25A32, RUBCNL, CNOT4, COG3, POLR2J2, NADK2, MMP17, PRIM1, NR3C2, CFAP100, POLR3F, BRINP1, EOLA1, HELZ2, RFC1, BRD9, CEP72, DLK1,
ACOT11, MAN2C1, P3H3, NFE2, LLPH, ITPR1, GINM1, FOXB1, GIT2, ACADVL, H1-6, CIMIP5, PARP15, DNAJC25-GNG10, KHDRBS3, H3P44, RPS6KA1, LY6K, RIIAD1, CENPVL3, NUDT13, ASXL3, NR1H3, FCGR1A, FNDC1,
ABHD10, PXN, CD2, SEPTIN5, GFAP, CREB3L3, MTIF3, COQ3, MUC12, DYRK1B, JUNB, SERPINB2, SOWAHB, PABIR3, ACACB, LRRC43, ESCO1, GALNT6, CCDC171, RPAP1, CFAP161, KCNK7, SDR16C5, SIAE, RAB34,
IZUMO1R, CMTR1, SMCR8, ERAL1, EEF2K, KIF21B, IKBKG, HNF1A, LOC401703, CCNE1, CHMP5, GNG5, CDY2B, TMEM131L, MED27, NUP35, SERPINF1, IFT140, DDX18, NEMF, PIGN, IL22, C17orf78, MCCD1, ANKRD13C-DT,
CCDC90B, CFAP97D1, TENT4B, HMGB3P27, PIAS2, GTF2H4, NOP9, HEATR9, DGCR6L, HMGCS2, BHLHE40, SPAG5, GPER1, MAP3K12, BEAN1, ARHGAP21, MAGEB6B, PPARD, PCM1, AP5S1, C22orf23, E2F3, KMT2E, B3GALT4, MMACHC,
RTL6, MTMR9, GAL3ST3, ADO, PDPK1, ATXN7L1, CNPY4, KRT84, IL17RD, LINC00174, LOC390760, FAM90A8, ATP8B4, KIR2DL4, COXFA4, NDUFA3, IFRD1, RBAKDN, NUDT4, RPRD1A, CHPT1, CDH17, FAM171A1, SERF1B, HOXD3,
GPD2, SEPSECS, CALHM2, HTR3D, GLS2, IL20, PRR3, AIF1L, NMRK1, ATP1A1, LFNG, C19orf18, CCNQ, RPL35P7, NDRG4, KLK14, RPL21P76, CFAP47, NANOS1, BRIX1, PTPMT1, SLC36A2, NOXA1, PLAA, MAP3K3,
EDDM3A, MAPK8, NEXN, CPVL, RNF111, RFNG, SLC4A1AP, PIAS4, LRRC75B, C7orf57, LINC01556, RPL13AP6, PACSIN3, SOWAHC, NSMAF, ARL10, RPS4Y1, CCAR1, RNF223, PTPRQ, MAD2L2, GNAT2, MTERF4, IVD, CEP83,
LOC644794, NPDC1, CUL4A, AXL, EOLA2, SPDYE9, LOC392145, PRRX1, FAM90A18, DHRSX, AKR7A2, LRRC20, RBM4, FICD, MON1A, REXO2, GTF2E2, ARL2BP, ABHD17A, RWDD4, MYOZ2, EN2, PSORS1C1, KMT2A, AKR1C6P,
ACTR3B, PTRH2, CDYL2, POLN, LINC01116, CLN3, CCNB1IP1, GCNT1, SLC4A3, SAMD11, LOC645262, CRBN, DCLRE1A, SP110, BRD7, MYOM1, PMPCB, GAPDHS, PDIA4, MBIP, SPIC, CRELD2, RUNDC3B, LIN28B, LOC284023,
GAS2L1, POU2F1, PHTF1, LOC646853, FAM3B, PAGE4, B4GALNT2, C3, NONO, PCSK1N, ATF3, SLC25A39, NELFB, NAGA, H2BC15, POFUT1, MUC7, C18orf63, PRDM4, PI4KB, MRPS34, SI, CACNB1, H2AC20, EIF2AK3,
AMDHD2, NUDCD3, NKAIN3, ESPL1, MAML3, SNRPD2, PARD6A, REXO1L6P, AP3S1, C11ORF48, FXR2, GZF1, NDUFB3, MRPL18, FRG2B, OSBPL5, ONECUT3, PGM5, LRRC37B, DIO2, ASL, MS4A13, MMP1, CD14, CAPN10,
ELL2, PFN3, MICU1, HIVEP3, KIR3DL2, PSD3, LOC402269, FBLN2, MTBP, MIR9-3HG, DUSP8, FUZ, BARD1, GALNS, LYPLA1, ANAPC2, ESRRA, PCP2, COL14A1, KLHL34, MYO9A, PLCD3, GIMAP8, DHX38, DUX4L7,
PPRC1, PGD, PIBF1, GBA1, TOGARAM1, DLX4, LOC342293, BBS9, C16orf89, SCO2, LTBP1, PLK5, CCDC14, CALU, MAP1B, FAM120C, ARHGAP27, LINC02908, MAP1LC3C, CRB2, MKRN1, POLR1C, RPE, CD68, NYNRIN,
PLEKHM3, NKG7, GALNTL6, PCDHGA11, ICE2P1, CD96, AADACL2, SOCS5P5, B4GALNT1, NOL12, EBNA1BP2, C21orf58, PNKP, DND1, POU5F1B, DNAH11, FLJ13224, KREMEN1, RNF11, EHD4, FTH1P19, RNF181, CTDSP1, CRACD, ARHGEF5,
CPD, DNM1L, SLC6A9, MGAM, LGI3, IKZF5, ALDH3A1, RTN1, POU5F1P4, SNCA-AS1, PELI3, CBARP, NKX3-1, LOC441124, ATP13A5, LOC441488, PTCRA, NEBL, NCBP3, PYCARD, APLN, BLOC1S4, LRRC25, DCPS, GDAP2,
KCNQ1, ANKRD6, LOC401957, FAM53B, LIMD1-AS1, NDUFAF1, LAPTM5, MGME1, MSL1, NLE1, CREM, CHMP4A, E2F4, SNX20, NUTM1, ANKFN1, LOC646071, LEPROT, CDHR2, GGT2P, CDC5L, ARID1A, SEMA4G, LANCL3, PDLIM5,
CEBPG, RPS2P40, ATP1B2, IFI27L2, HSF4, NUP43, CDC25B, HMG20B, SLC71A2, BCAN, ENPP4, PPCS, NBN, GOLGA8M, SMARCA5, RAB12, CR1L, ANKRD18A, GAPDH, SBK2, CPED1, AIFM1, RNGTT, BNC2, LETM2,
KRT8, MTMR8, METTL14, NAP1L1, ASH2L, GTF2IRD1, PRAMEF9, FIG4, CYREN, MCCC1, ATP8B2, RALGAPA2, GPR108, RAB3IL1, POLR2H, LGI4, FOXF1, HDAC3, WASHC4, CRMA, IL15RA, DCAF15, BET1, COL4A3, MSLNL,
IK, MAP1LC3B, OLFML3, FCRL3, DPAGT1, BCL11B, CPO, MBOAT1, DUS1L, GOLIM4, SCGN, ADA2, CBX5, MED12, SERPINA6, ENGASE, PRR23E, CCDC32, LRRC77P, COPRS, SMG1, C3orf22, ANKRD65, MFAP3, CBFB,
PRICKLE1, ABCA1, SNX29P1, SPACA1, RAB38, NCAPG2, RPL26P30, DUT, ITGB5, FAM8A1, KLF13, ATP1A4, SLAMF6, RPS16P1, SKIL, DNASE1, BAZ2A, MMRN2, LUC7L2, RASGRF1, HDAC4, PRKACA, OTX1, SOX10, FRMPD2,
KMT2D, PSMA5, S1PR3, C20orf144, CSRNP2, ENDOG, LRP12, HEYL, RCBTB1, CEP104, HSD17B8, NFE2L3, H2BC18, KLF15, BRD10, AMTN, HERC4, H2AC11, DIXDC1, DENND4B, RPS7P3, KIF13B, DDX49, LRCH3, SCX,
PRICKLE3, RPL21, IL38, PARVB, AMACR, KIF17, DDX54, MAB21L4, SLC25A43, EPB41L1, CHTF8, CORO2B, FAM153A, FAM30A, PIK3CD-AS1, PLIN2, LOC644762, RHCE, SFXN4, CARD11, GPR157, CEBPZ, SNRPD1, DTNA, RBM4B,
PLCB2, CRYBG2, LDOC1, LINC01344, RMND1, COX7A2L, LINC00639, PAFAH1B1, PACRGL, SH3TC2, PLEKHM2, SMAD9, ACAT2, MAPK8IP3, NOP56P1, DPRX, CFAP77, RPLP0P9, BTN3A3, SAP30BP, RHEBL1, KLK15, H3C1, AP5M1, MRPL47,
COL21A1, LOC400655, KSR1, PGK2, MOCS3, ATP4B, DVL3, RIPK1, ANKS6, LCMT1, PKD1L2, DGLUCY, FAM219A, MKRN8P, ISLR2, IPCEF1, TOP6BL, BSND, GOLGA6B, MUCL1, LOC643441, GPATCH8, ESX1, MAB21L2, LOC644422,
KLK8, MRPS22, FBXO34, LINC01235, HPSE2, ABCA15P, CDR2, NSUN5P1, ACTMAP, HIF1A, LINC00997, GALNT12, CRACR2B, PSPC1P1, INTS13, CUL9, PIAS1, RPS18P12, CCPG1, RPS6KL1, MAX, BOLL, BCL2L12, MARCHF3, SMARCA4,
SLC1A2, NDUFAF8, SLC25A42, DNAI1, RCOR2, CYB5R2, RPL11, PNMA2, DSEL, PSG9, ARHGAP11A, ALPG, DPH1, DECR1, CWC22, LONRF2, CD300A, PHOX2A, CCNDBP1, LRRN3, B3GAT2, NIP7, LUZP1, SNX9, GSTA5,
FOXRED2, NTNG1, LAPTM4B, RESF1, CLCN1, C2CD4A, MEX3D, SPAST, LRRC57, EAF1, PAGE3, SAPCD2, METTL25B, FBXO38, KIAA0930, OGFRL1, CYCS, ECD, LPCAT3, DENND6B, SIX6, RTP1, LAYN, CAMSAP1, LINC02167,
FASN, NDST3, HOXB2, RAD51, SHOX, CYP4F8, ACSM2A, KMT2B, CACNA1A, NUDT6, PDE5A, FARP1, ARNT, PGLS, APH1B, PCED1B, MTNAP1, POLDIP3, PRPF39, PARP1, HSCB, MIR3976HG, NOP14, PQBP1, CYP1A2,
SERBP1, ATP11A, PDSS2, CCDC6, ACADSB, L3HYPDH, RRP1, GNG7, OR2M1P, PPP1R8, CHST6, PDGFRL, COG6, CYLC2, NEU1, MTMR11, PPP4R3B, RTN4, ATP9A, SNAP91, DARS2, MYCBP2, FLJ38894, SCGB3A1, CFAP95,
FIZ1, CPAMD8, LOC401220, AGER, MAST3, PON2, HSP90B1, KNCN, RNF208, ARF5, MTF2, CHID1, APBA3, NHLH2, GXYLT1, DAB2IP, JAM3, MYCL, ANKRD13B, HSD3B2, LINC00260, RIPPLY2, SPAM1, ACO2, PUSL1,
MIR663AHG, LOC388780, PTPRC, LOC391746, SLC24A1, NR4A1, SCARF2, SBSN, H3-5, EBP, PTK2B, HMGCLL1, PEMT, RPGRIP1, PIGL, CYBRD1, PRKAA1, ITPR2, MATCAP2, CNTN5, NPIPA3, CHP2, GPKOW, PALB2, IFRD2,
RPL23AP53, XTBD1P1, BEX1, LOC401442, C18orf54, ATIC, IDE, EOMES, BLOC1S1, PPTC7, MNDA, MEF2B, OVCA2, GYG1, CSNK1E, CASC3, LELP1, GALNT5, SLAMF7, CCDC126, PIK3CG, IL6R, CLGN, AGAP4, RP9,
MSRA, FTO, PRDM13, C19orf53, NAA16, R3HDM2, ARID3C, FAM3D, PPP1R17, KIR3DL3, PLBD1, FAM168B, APOBEC3G, REEP4, CES2, RAI2, CYP27A1, GLYAT, SFXN1, POLR2J, SP4, DBX1, NR1D2, NLRX1, DOLPP1,
BAZ1B, PSME3, RPS23, H2BC13, CSAD, LTF, KRT3, CGNL1, SIPA1L2, NSUN2, QSER1, NCOA7, ALG3, RPL19, MCIDAS, RIMBP3, ATP5PD, LINC00527, GPC5, C19orf25, UQCC5, DCTN4, FBXO32, PEX39, EIF2A,
OTUD7A, LOC646778, HES3, ERGIC3, IRAK4, PAX1, SMNDC1, PRKY, PEX16, ADD1, IL18BP, CHST15, KIF23, STMP1, EBF2, ANK3, SMARCD3, LINC00304, NUP210P1, IQSEC3, DISP2, NXPE1, OSMR, CCDC197, CTCFL,
METTL8, RAX2, NSMCE3, ANKK1, ENOX2, RNF40, LRRN2, LOC441268, GPN2, REPS1, SNRPD2P1, HEPACAM, MLXIP, POTED, PIK3R5, SP5, ACTRT3, ATRX, POLR2MP1, SPDYA, CMTM1, RPN2, SLC5A7, AP1S2, ATP6V0D1,
MAPK7, CP, RER1, RFC3, FOXF2, SARDH, SLC26A3, LOC642929, ARL16, CARD14, WASHC2A, ABI3BP, RPS25, CENPW, C1orf210, OTUB2, SLC66A3, MPV17L2, NCKAP1L, LOC388436, LOC644006, PRDM12, CD22, DAZ1, BRCC3,
NGLY1, CDK17, OPA3, MYOG, RBMS1, RNF157, CCBE1, SASH3, PPP3CA-DT, GPR143, NTHL1, PDGFRA, DRC8, SGCZ, CASTOR1, KLK1, JARID2, COQ9, PIK3R1, ILDR2, NSL1, LRRTM2, RPS26P50, SLFNL1, PRAMEF5,
HES5, BOLA3, AFF3, MAP3K21, KDM5B, LOC284009, MAMDC2, CWC15, GFI1, KIAA1755, SLCO1B3, CHMP3, B2M, TMEM121B, SPATA25, RASGRP3, HSD17B12, FAM181A, LOC649238, RNF114, SMR3A, CENPVL2, CIBAR1, GTF2I, MRPL27,
SACK1G, FGD1, QRICH1, EIF2AK1, REXO1L3P, PEAK1, RAG1, VCF2, KCTD13, PCCA, KCNJ5-AS1, ANKRD40CL, GSTP1, DCAF4L1, NBPF20, ACSS3, KRT77, IFNAR2, CPT1A, FBXL6, NDUFS7, SLC25A41, HMX2, C8orf34, MTARC2,
E2F2, NPM1P39, CAPZA2, DPYSL2, PLEKHA4, KRTAP27-1, PLEC, MTRR, NDUFAF3, NPC1, NSUN4, EBPL, LATS2, BATF3, GCSH, DCAF13, BORCS7, NOB1, ANTXR2, MAFB, EPG5, CEP131, ATRNL1, CELF4, ATPAF1,
HMGB3P24, GATAD1, FHL5, FBXO21, HERC2, CCNI2, C2orf80, CCDC102A, ASH1L, SESN1, EPHX3, SFMBT2, HECA, RPL10P9, ATP8B1, JMJD6, EDC4, EPHA6, NFIX, C5orf46, POLR3K, ASS1, ARMC10, MZT2B, RPA2,
CDC26, FYTTD1, MAEL, MEX3A, CSNK2A3, FAM87B, CNTNAP3, PANX1, RELA, PGBDF, H1-8, ADGRA3, HOGA1, PTPDC1, NEK11, MAGED1, PIGF, CCDC28B, MCF2L, MYO16, CFAP46, MTA1, CTBP1, SDCCAG8, ATF7,
DIRAS3, RTL5, PRB2, SP1, LOC729458, CERS3, MAGEC1, CDK13, PLEKHA7, APBB3, LOC101930072, AGO1, FAAP20, IRF3, ALKBH2, SET, LOC646066, DNAAF9, NEO1, SPATA13, CACNA1I, NOTUM, ATF1, CBLL1, PRDX5,
CACNB2, HPS4, DCAF6, SGO2, JPH2, CDH22, MRPL12, ATP6V1B2, MT-CO3, SFXN2, C9orf152, MAP2K7, KRT6A, NPRL3, SETBP1, CT45A1, SNAI3, KCTD18, PPP3CB, FAM186A, CD4, CLCA1, SNX18, BASP1P1, MAPK8IP1P1,
AIMP2, IL3RA, L3MBTL2, PAX2, SEC16B, SEC11A, RHOT2, GRTP1, INPP5F, DCTN3, SH3BP2, MTCP1, DUSP7, LOC102724985, NAT9, DHRS11, CFAP52, LILRA4, LMX1B, KIAA1191, HYOU1, KLHL3, PSMB8, AKAP13, CCDC159,
ARSK, MAP4K5, ATF6, DHX57, ODC1, RBM15B, HDGFL1, MSL2, HINT2, SIN3A, MBTD1, KCNJ4, MLEC, CFAP184, LOC653581, SORD2P, ITPRIP, ATG12, PADI4, HPD, SLC18A2, ALDH5A1, LIPM, SMPDL3B, FAM229B,
FAM9A, MED21, CRTAC1, MDP1, SDF2L1, MRPS31, BMS1P9, CTSK, SCART1, NCCRP1, CNIH1, RNPEP, CCDC81, LPXN, SLC25A12, FOXB2, GOLGA1, GLI1, RPS11, SMIM23, APOL4, REM1, LINC00632, ECE1, PYCR3,
HEXB, CDRT15, CASR, HEXIM1, NUP210, LILRB3, MSRB3, RAB11FIP3, C12orf43, FBXO46, ANGEL2, RPL32P18, SOBP, HILPDA, MTX1, NVL, DENND2A, SPATA18, ARSB, AIF1, HNRNPA1P66, DLX1, MST1R, NFIA-AS1, CALD1,
COX6A1, DPPA3, OLFM3, LRRC14, ANKRD34A, FAM153CP, LOC646482, EEIG2, FBXL19, NUDT18, PMS1, SLC39A12, TSBP1, PDXK, GANAB, PHF20L1, FUT5, NAP1L3, ETAA1, BANP, FAR2, CYP2C18, ASAH2, RETREG2, RRAS,
ERVMER61-1, REXO4, AGTPBP1, LOC643630, HSPBP1, KLF12, CTAGE6, NEK6, PRR22, ACP3, B3GALT2, BAGE, SERPINA4, NUP54, ALKBH4, FAN1, RWDD4P2, MLKL, GIMAP7, RBM19, DNAAF1, PTPRU, CCDC160, ABCD2, C19orf81,
GRSF1, BAG1, ARMC7, FAM184B, ATP10A, SFTPA2, LOC645321, RNF26, ACHE, SPATS2L, LINC02691, MGAT5B, SHARPIN, ATP5MC1, NT5C1B-RDH14, PLCB3, F8A2, FAM117A, MYEOV, LOC728660, PCK1, MAGEE1, ARID2, COBL, GNAZ,
NAMPTP1, POLR3D, DCC, NUBPL, RFX1, ASMTL-AS1, ARL17A, ACAP3, NSUN6, GOSR2, SF3A2, RXRA, ATG14, HOXB8, CAPS, RCN3, KLC4, ADGRB1, GRIK1, DSCR4, IFT74, MCCC2, CNGA4, GOLGA6L10, GALNT9,
LINC02907, H3-4, EEF1AKMT3, DPCD, RAB17, ISM1, MSTO1, QDPR, SACK1H, PJVK, CCNYL1, CSNK2A2, INHBE, GIGYF1, NUDT16L1, RGL2, PRDM6, MKI67, FBXO24, C1orf198, MBD4, HMGB3, FBXO40, PYCR2, CMBL,
CLIP1, KLF3, GLYATL3, SLC71A1, GFER, C10orf90, FAM217B, ARPP21, MYLK3, IRF7, SPATC1L, LRRC59, CRNKL1, CHSY3, BCL7B, ACSL6, LYSMD1, FHL2, PLTP, AVL9, PHF3, C1QTNF8, CBR4, DSG2, MAN2A2,
MYOM2, RALGPS1, LHX2, ARHGAP27P1, MBTPS1, LINC01118, AZIN1, FGD2, PRTG, H2BW1, PROSER1, PILRB, GNL1, HS3ST3A1, MROH1, PTPRE, DUX4L4, ING5, NUGGC, CERS2, MAP7D2, RPS26, RNASE9, RGS6, SAP18,
ATP2A2, EML1, CANX, NXPH2, NUDT1, CHFR, H2BC21, SHISA6, PRSS56, CPN2, LOC644090, SPATA31C1, COL28A1, FREM3, ERVW-1, CGB1, FMC1-LUC7L2, FLVCR1, NFE2L2, HES6, GMNN, ERCC4, PNRC1, RPL24, RPS28P9
